# parasegment 11

Organism: Drosophila melanogaster
Source: Alliance of Genome Resources curated wild-type expression

Embryonic metameric unit comprising the posterior compartment of abdominal segment 5 and the anterior compartment of abdominal segment 6.

Genes expressed here (8):
- abd-A (abdominal A): (embryonic stage 7, in situ reporter) PMID:10644409; (embryonic stage 7, in situ reporter) PMID:7909957; 18 more
- Abd-B (Abdominal B): (embryonic stage 13, immunohistochemistry) PMID:2573526; (embryonic stage 14, immunohistochemistry) PMID:2575066; 14 more
- Antp (Antennapedia): (embryonic stage 11, in situ reporter) PMID:7907545
- dpp (decapentaplegic): (embryonic stage 13, in situ reporter) PMID:7906203
- eve (even skipped): (embryonic stage 10, northern) PMID:2877745; (embryonic stage 8, northern) PMID:2877745; 35 more
- Hmgcr (HMG Coenzyme A reductase): (embryonic stage, RNA in situ) PMID:9853754
- nub (nubbin): (embryonic stage 5, transcript expression) PMID:1685891
- Ubx (Ultrabithorax): (embryonic stage 17, in situ reporter) PMID:1687458; (embryonic stage 17, in situ reporter) PMID:1680676; 25 more

Further genes annotated to more specific terms (1):
- T48 (Transcript 48)

Identifier: FBbt:00000149
Parent terms: is a parasegment
Child terms with annotated genes: abdominal segment 6 anterior compartment (1)
